Zika virus ZIKV/H. sapiens/FrenchPolynesia/10087PF/2013: curated Gene Ontology annotations
Source: UniProt-GOA
Evidence codes: EXP inferred from experiment; IDA direct assay; ISS sequence or structural similarity

negative regulation of innate immune response (biological process, GO:0045824)
- A0A024B7W1 (Genome polyprotein): involved in, IDA PMID:35793002

symbiont-mediated suppression of host transcription (biological process, GO:0039653)
- A0A024B7W1: involved in, IDA in interaction with taxon 9606 PMID:30550790

centrosome (cellular component, GO:0005813)
- A0A024B7W1: is active in, IDA PMID:35793002

extracellular region (cellular component, GO:0005576)
- A0A024B7W1: located in, ISS

host cell cytoplasm (cellular component, GO:0030430)
- P0DXO2 (uORF1 protein): located in, EXP PMID:39394194
- A0A024B7W1: located in, ISS

host cell endoplasmic reticulum membrane (cellular component, GO:0044167)
- A0A024B7W1: located in, ISS

host cell nucleus (cellular component, GO:0042025)
- A0A024B7W1: located in, EXP PMID:36594413; located in, EXP PMID:32699085

virion membrane (cellular component, GO:0055036)
- A0A024B7W1: located in, ISS

5'-3' RNA polymerase activity (molecular function, GO:0034062)
- A0A024B7W1: enables, EXP PMID:30951555

ATP hydrolysis activity (molecular function, GO:0016887)
- A0A024B7W1: enables, ISS

exogenous protein binding (molecular function, GO:0140272)
- A0A024B7W1: enables, IDA (has input UniProtKB:Q8WVC0) PMID:30550790; enables, IDA (has input UniProtKB:Q6PD62) PMID:30550790; enables, IDA (has input UniProtKB:Q8N7H5) PMID:30550790

lipid binding (molecular function, GO:0008289)
- A0A024B7W1: enables, EXP PMID:36037701

molecular adaptor activity (molecular function, GO:0060090)
- A0A024B7W1: enables, IDA (part of negative regulation of innate immune response; occurs in centrosome; has input UniProtKB:Q96MT8; directly positively regulates molecular adaptor activity) PMID:35793002
